Organism: Xenopus laevis
Source: Gene Ontology annotations
Aspect: molecular function
Evidence codes: IEA electronic annotation; ISS sequence or structural similarity

Genes annotated directly (4):
- ntmt1.L: enables, IEA; ISS
- ntmt2.S: enables, IEA
- ntmt2.L: enables, IEA
- ntmt1.S: enables, IEA; ISS

GO term: N-terminal protein N-methyltransferase activity
Catalysis of the transfer of a methyl group from S-adenosyl-L-methionine (AdoMet) to the alpha-amino group of the N-terminal amino or imino acid residue of a protein substrate. For example, yeast Tae1p and mammalian family member METTL11A preferentially modify the N-terminal residue of substrates with the N-terminal sequence X-Pro-Lys, where X can be Pro, Ala, or Ser.
Identifier: GO:0071885
Parent terms: is a protein methyltransferase activity; is a S-adenosylmethionine-dependent methyltransferase activity
